PD243105
Homo sapiens, Probes & Drugs

Targets (4):
- DRD2 (dopamine receptor D2): biochemical pActivity 5.22
- HTR1A (5-hydroxytryptamine receptor 1A): biochemical pActivity 6.33
- HTR2B (5-hydroxytryptamine receptor 2B): biochemical pActivity 7.14
- SIGMAR1 (sigma receptor chaperone 1): biochemical pActivity 7.43
